# L-asparagine, sodium:proton antiporter activity

Organism: Homo sapiens
Source: Gene Ontology annotations
Aspect: molecular function
Evidence codes: EXP inferred from experiment; IEA electronic annotation; ISS sequence or structural similarity

Enables the transfer of a solute or solutes from one side of a membrane to the other according to the reaction: H+(in) + L-asparagine(out) + Na+(out) = H+(out) + L-asparagine(in) + Na+(in).

Genes annotated directly (1):
- SLC38A3 (solute carrier family 38 member 3): enables, EXP PMID:10823827; ISS; IEA

Identifier: GO:0140831
Parent terms: is a L-asparagine transmembrane transporter activity; is a sodium:proton antiporter activity; is a amino acid:monoatomic cation antiporter activity
